# normal heterochromatin assembly by small RNA

Organism: Schizosaccharomyces pombe
Source: PomBase single-locus phenotype annotations

A cellular process phenotype observed in the vegetative growth phase of the life cycle in which assembly of heterochromatin mediated by small RNA is normal (i.e. indistinguishable from wild type). Small RNA-mediated heterochromatin assembly results in transcriptional silencing.

Genes whose perturbation gives this phenotype (3):
- red1 (protein Red1): red1delta (deletion, reporter gene assay) PMID:31822915
- mkt1 (post-transcriptional RNA stability regulator Mkt1): mkt1-D32A (amino_acid_mutation, Not assayed or wild type, reporter gene assay) PMID:31822915; mkt1-D201A (amino_acid_mutation, Not assayed or wild type, reporter gene assay) PMID:31822915
- rmn1 (MTREC (exosome adaptor) complex RNA-binding subunit Rmn1): rmn1delta (deletion, reporter gene assay) PMID:31822915

Identifier: FYPO:0007225
Synonyms: normal chromatin silencing by small RNA; normal heterochromatin assembly by small RNA during vegetative growth; normal RNAi-mediated chromatin silencing
Parent terms: is a normal chromatin silencing
